Intermittent generalized erythematous papular rash
Homo sapiens, Human Phenotype Ontology gene annotations

Identifier: HP:0007432
Synonyms: Intermittent generalised erythematous papular rash
Parent terms: is a Papule

Genes with this phenotype in their diseases (2):
- LDHA (lactate dehydrogenase A): Glycogen storage disease due to lactate dehydrogenase M-subunit deficiency (ORPHA:284426, occasional)
- NOD2 (nucleotide binding oligomerization domain containing 2): Blau syndrome (OMIM:186580, 42/44)
